Organism: Homo sapiens
Source: Harmonizome dataset DisGeNET Gene-Disease Associations
Set type: disease
Association: gene-disease associations curated from genetic association studies
Measurement: genetic association by data aggregation from genome-wide association and other genetic association studies

Genes (9):
- CD151 (CD151 molecule (Raph blood group))
- CFAP276 (cilia and flagella associated protein 276)
- DKC1 (dyskerin pseudouridine synthase 1)
- GSTP1 (glutathione S-transferase pi 1)
- MEN1 (menin 1)
- MGMT (O-6-methylguanine-DNA methyltransferase)
- PTEN (phosphatase and tensin homolog)
- RET (ret proto-oncogene)
- TSPAN4 (tetraspanin 4)

Set: Childhood Anaplastic Ependymoma
Link: https://www.disgenet.org/browser/0/1/0/C4086151
